Organism: Gallus gallus
Source: Gene Ontology annotations
Aspect: molecular function
Evidence codes: IBA biological aspect of ancestor; IEA electronic annotation

Genes annotated directly (4):
- CTNNB1 (catenin beta 1): enables, IEA
- AXIN1 (axin 1): enables, IBA; IEA
- ACVR1B (activin A receptor type 1B): enables, IEA
- SMAD6 (SMAD family member 6): enables, IBA; IEA

Genes annotated directly: enables, IBA (12):
SMAD3 LOC769000 SMAD4 AXIN2 SMAD10 SMAD9 SMAD7 LOC112530287 LOC121108244 SMAD5 SMAD2 SMAD7B

GO term: I-SMAD binding
Binding to an inhibitory SMAD signaling protein.
Identifier: GO:0070411
Parent terms: is a SMAD binding
